Curated Gene Ontology annotations of one organism
Evidence codes: EXP inferred from experiment

extracellular region (cellular component, GO:0005576)
- B3EWQ0 (U-theraphotoxin-Aju1a): located in, EXP PMID:22973266

Organism: Avicularia juruensis
